nuclear membrane organization
Mus musculus, Gene Ontology annotations

A process that is carried out at the cellular level which results in the assembly, arrangement of constituent parts, or disassembly of the nuclear inner or outer membrane.

Identifier: GO:0071763
Synonyms: nuclear membrane organisation
Parent terms: is a membrane organization; part of nuclear envelope organization
Child terms with annotated genes: nuclear fragmentation involved in apoptotic nuclear change (1); nuclear membrane reassembly (20); nuclear membrane disassembly (11); nuclear inner membrane organization (1); mitotic nuclear membrane organization (5)
Aspect: biological process
Evidence codes: IBA biological aspect of ancestor; IDA direct assay; IEA electronic annotation; IGI genetic interaction; IMP mutant phenotype; ISO sequence orthology

Genes annotated directly (6):
- Nemp1 (nuclear envelope integral membrane protein 1): involved in, IEA; ISO
- Tor1aip1 (torsin A interacting protein 1): acts upstream of or within, IGI with Tor1a (occurs in fibroblast) PMID:20457914; IMP (occurs in neuron) PMID:20457914; IMP (occurs in liver) PMID:20457914; IMP (occurs in brain) PMID:20457914 | involved in, IBA
- Tmem43 (transmembrane protein 43): acts upstream of or within, IDA PMID:18230648; ISO PMID:18230648 | involved in, IBA
- Emd (emerin): involved in, IEA; ISO
- Tor1a (torsin family 1, member A (torsin A)): acts upstream of or within, IMP (occurs in neuron) PMID:20080676; IGI with Tor1b (occurs in fibroblast) PMID:20457914; IGI with Tor1b (occurs in neuron) PMID:20457914; IGI with Tor1aip1 (occurs in fibroblast) PMID:20457914; 1 more | involved in, IBA; IEA
- Tor1b (torsin family 1, member B): acts upstream of or within, IGI with Tor1a (occurs in fibroblast) PMID:20457914; IGI with Tor1a (occurs in neuron) PMID:20457914 | involved in, IBA; IEA

Further genes annotated to more specific terms (33):
Akap8l, Ankle2, Atr, Banf1, Brox, Cdc25a, Cdk1, Chek1, Chmp1a, Chmp1b, Chmp2a, Chmp2b, Chmp3, Chmp4b, Chmp4c, Chmp5, Chmp6, Chmp7, Dctn1, Gper1, Lemd2, Lemd3, Ndel1, Padi4, Pafah1b1,
Plk1, Reep3, Reep4, Spast, Tardbp, Vps4a, Vps4b, Wee1
